Kinase: CDK13 (cyclin dependent kinase 13)
Species: Homo sapiens
Database: KEA3, prePPI library
Content: binding partners predicted by PrePPI

Interacting proteins (758):
PLK1, WNK3, MELK, WNK1, ROCK2, CCNC, RBL2, DCLK2, PTK2, UBR5, UBE2L3, PPP2R5C, IKBKG, MAST3, CCNG2, FKBP5, DYRK1A, CCT3, CDK19, RPS6KA4, MAP2K3, MAP3K2, MKNK1, NDUFS4, CDK9,
SUMO2, NOTCH1, CUL4A, FZR1, C1QBP, SIRT1, NTRK1, PRAG1, AAK1, VCP, CALML3, ALK, PAFAH1B1, EGFR, CAB39, FKBP4, TUBA4A, CCNT2, ESPN, BUB3, CDC7, CDKL1, ETS1, ANKRD6, FEM1A,
MAPK12, ACVR1, TGFBR2, FAM161B, CRK, EGF, APC, ANKAR, MAP4K5, CCNK, PXK, CDK15, TRIB2, SBK2, GRK2, MAPK6, COPB1, HACE1, HECTD1, NEK2, LMTK2, BCOR, CDKL3, RPS6KA1, FGFR1,
CCNA2, PRKD2, CDC42BPB, CCNF, MAPKAPK3, SKIL, DMPK, FBXO11, ILF3, MACF1, BRCA1, CDK3, STK25, RPS6KA2, TRRAP, SCRIB, CCNE2, PDGFRB, STK32B, CDK1, STK3, CCNT1, SMARCA4, NRBP1, ANKFY1,
TPR, TGFA, CUL3, CLASP2, MAPK13, PKMYT1, NEK6, MAP2K2, ELAVL1, ARRB1, ASPG, ZNF398, CCNP, CDK18, PSMD10, CDK6, ARHGAP23, TUBB3, CDC23, SIK2, STAT5A, SPTAN1, LRRK2, MAD2L2, AURKB,
CKAP5, CD2AP, STAT1, EML4, TP73, STK36, DLX6, TRAF2, RPS6KA3, CSNK2A1, NUP43, FYN, ITGA4, RPS6KA6, ATR, MOK, ROS1, ERN1, EDN3, ANKRD50, DDR1, MAPK9, MAP2K4, CSNK1G3, NEK7,
ATF7IP, ANKRD12, SYK, CDKN2B, CDC16, YTHDC2, ANKRD13C, SUMO1, MAP3K8, YES1, SIK3, CNPPD1, TSSK3, EPHA7, CDKN1B, MYCBP2, ANAPC16, NLK, CDK11A, BTRC, MASTL, CHUK, SMARCC2, RELA, UHMK1,
CDK14, FGF4, YWHAH, CCND2, TNS3, MYLK2, CAMK2D, PRKX, ULK4, LCK, FNBP4, PRKY, MAK, HSPA4, SPTBN1, ANKHD1, RPL27A, STK24, PPM1B, BMP7, NEK3, PRKACB, DYNC2I2, GUCY2C, ARNT,
TSSK1B, CTNNB1, SMAD6, KANK1, RPS6KB1, CUL5, AVP, CCNB3, HIPK1, EP300, NUSAP1, FGF17, RPS6, PTK2B, ANAPC4, OFD1, MAP3K3, CTCF, PINK1, MSH6, AURKA, ACVR2A, ANKRD26, SLC35E1, ATM,
TLK2, SMC1A, TFAP4, EPHA6, MIB1, LATS2, BMX, EZR, CCNB2, CCNE1, PAK1, YWHAZ, TGFBR1, PEAK1, PRKD3, RNF2, PPP2CA, ANKZF1, RASA1, KSR2, WEE2, IGF1R, GRK4, SOCS3, PLS1,
CHMP4A, LTK, DSTYK, RIPK2, ASB6, KIT, PML, CAMK2G, CCAR1, DST, ACVR1C, PDX1, CDK10, MAPK8, EEF2, YWHAB, PRKCB, AKT1, ASB7, NUAK2, COQ8A, ITGB3, CDK5R2, TBCK, VDR,
SOX2, MAP3K5, MAST1, PRMT5, NUMB, NPR1, ZNF721, AMHR2, DAPK3, KDR, MAP3K10, UACA, APP, FRK, RICTOR, PDS5A, PRP4K, CLK3, TUBB8, BCL2, CGREF1, SCYL3, CCNH, GLS, ZEB2,
KMT2D, HSP90AA1, BRCA2, CDK2, ANKRD52, PRKACG, PEX3, MAP4K2, ANKRD27, CABLES2, CCNG1, PDS5B, FLT4, FN1, PRKD1, CENPE, PTPN11, STK33, UBE2D3, TRIM28, IRAK1, RARA, CDKN2C, REPS1, GAS2L1,
ABL2, EPHB4, PHKG2, PRKCA, PLK5, DAXX, CDKN1A, CDC42BPA, SUZ12, EMSY, TEC, SGK1, SRPK1, CCNYL1, ANKRD36, EPHA10, PRKAB1, KEAP1, MKNK2, PLK4, ADRB2, PIK3R1, CDK5R1, TBK1, EIF2AK2,
TERF1, KMT2E, PIM2, ADAM10, TIE1, BCORL1, STK38, ERBB3, ESR1, GRK6, MAD2L1, CDK7, BMP2K, MAST4, TRIB1, MAP3K4, CTTNBP2, DUSP3, VRK3, CDC25C, FGF3, MAP4K3, CAMK1, AKT3, SIK1,
LATS1, ROR2, ZNF160, DYRK1B, NUMA1, MAPK15, CSNK2A3, COQ8B, ANKMY2, TTC9C, BIRC6, CSNK1G2, NPM1, FGFR4, ROCK1, MAST2, CHEK1, BRAF, ANKRD10, TEX14, RIPK1, TUBA1A, MYLK, GRK5, RUNX1T1,
ANKRD44, ABL1, TSSK6, CASK, CCND1, IRAK4, PRKCE, ROR1, CREBBP, HDAC2, CSNK2A2, CSNK1G1, ASB3, BARD1, ERBB4, SMAD3, TLK1, SEPTIN2, SPEG, TSC1, IKBKB, INVS, RIOK2, TTBK2, NEK8,
SFN, SIRT2, EPHB1, ZFP57, FBXO44, RPS6KL1, CCNB1, PRKAR2A, ANKS1A, EIF2AK4, PKN1, STK26, MAPK1, CIT, TNKS2, RAC1, RAD50, ACVR1B, DYRK2, FGFR2, HERC2, DRD3, RBM14, MAP2K5, KIDINS220,
MRE11, CSNK1A1, RAD23B, FLT1, MAP4K4, LAMB1, MAPK4, CDKN2A, CPAP, NCK1, CABLES1, CDK13, ABI1, TUBA1C, CEP120, PIK3R4, INSR, SLF2, SYMPK, CLK2, CASP3, PRPF3, APBB1, AXIN1, GSK3B,
CILK1, MIS18BP1, PLK2, INTS3, ALPK1, YWHAG, ITK, AKIRIN2, UBD, ASB16, SLK, JMY, FGF18, CAMK4, GTF2H1, CDKL5, MAP3K1, ANKRD28, MTA3, LIMK1, PRKDC, DYRK4, ANKRD17, CDK16, UHRF2,
WAC, CAMKK2, RIOK3, MATK, PRKAA1, MAPKAPK2, RPL24, MAP3K12, KAT2B, NCK2, TRIB3, CUL2, CDK20, CDC27, TNK2, MAP4K1, SRC, FBXW12, TESK2, CDK11B, ARRB2, CDK17, PLK3, JAK2, CAB39L,
SRPK2, EPHA4, NEK4, ERBB2, CCNL2, MTA2, NKX2-6, CHEK2, IBTK, AKT2, BRD4, RAD21, SRSF5, NFKB2, NBN, RBM39, RAF1, ZAP70, CSK, PRKCD, CYLD, RYK, VCAM1, RB1, ASZ1,
STK35, SHC1, MTOR, GTSE1, RCC1, NFKB1, PSMD1, PLS3, TAOK1, TRAF6, SMC3, CAV3, RIPK3, TNKS, ULK2, CDK8, CEP135, PNCK, CDK12, SCYL2, IFT57, PDPK1, MAP2K6, ARHGEF2, MAP3K21,
MDM2, CAMK2A, MAPK8IP1, EIF4E, LRRK1, LIMK2, SBK3, PPP1R12A, MAPK3, KDM4B, HEXIM1, MUSK, JAK1, MYC, SPSB3, CDK4, ITCH, NFKBIA, PIN1, MAP3K7, PRKCZ, GAB2, SNRK, PAK2, NSUN5,
CSNK1E, TTK, IL6ST, MAPK11, STAT3, PALD1, ACVR2B, STK32C, TERF2, BMPR2, CAMKV, MPHOSPH9, CDC42BPG, NOTCH2, STK38L, TAOK3, MAPK8IP3, YWHAE, MED1, DAPP1, TNNI3K, CDK5, HIPK2, USP9X, GRK7,
BCL2L1, MAPK14, MARK2, NIPBL, MAP3K11, ANKRD53, TUBB, CLK4, HCFC1, CAMK2B, ANK1, MARK3, PRPF40A, ANKRD24, PIM1, SLAIN2, EIF2AK3, FEM1C, BMPR1A, TUBB4B, FBXW7, PRKCI, LMTK1, HIPK3, CLTC,
PPP1R12B, BUB1, PAK6, MAP3K9, JAK3, RPS6KC1, OXSR1, RPS6KA5, PTEN, SOCS1, STAT5B, ANKRD36B, BRSK1, ZZEF1, EFNB1, DGKZ, FGF2, DDR2, HSP90AB1, PCNT, FGF5, DYNC1H1, MAP2K1, FRS2, CCND3,
MAP2K7, LIG4, PGF, PDIK1L, SRMS, PRKACA, TTBK1, PIM3, CAMK1D, BLK, GNB2, TANC1, NEK1, INTS2, CUL1, SPN, DAPK1, CCDC152, STK11, PPFIA1, CLK1, FES, RHOA, GSK3A, CCNA1,
MAPKAPK5, LHX5, EDRF1, GRK1, TP53, CDKN2D, CREB1, PRKAA2, DLG1, PSMD4, MAP3K14, STK4, SGK2, KHDRBS1, ILK, BRSK2, ANKRD37, WEE1, KALRN, MAP3K13, RANBP2, PRKCQ, BUB1B, PEBP1, YWHAQ,
SGK3, CDC37, LYN, CAMKK1, KSR1, SIN3A, CTR9, NUMBL, PDGFRA, NRK, RET, NEK9, L3MBTL1, PHIP, STK31, CLASP1, PRKCG, MINK1, USP2, UBE2I, ERN2, CCNY, HDAC1, NCOR1, DAPK2,
STK17B, MAP3K20, NEK11, MDM4, PTK7, PKN2, KMT2A, PHKG1
